Organism: Escherichia coli K-12
Source: Gene Ontology annotations
Aspect: biological process
Evidence codes: IBA biological aspect of ancestor; IDA direct assay; IEA electronic annotation; IMP mutant phenotype; NAS non-traceable author statement

Genes annotated directly (8):
- rnpA (RNase P protein component): acts upstream of or within, IMP PMID:1380803; IDA PMID:794064
- rhlB (ATP-dependent RNA helicase RhlB): involved in, NAS PMID:29136196
- rnc (RNase III): involved in, IMP PMID:4587248; IEA; IBA
- rtcB (RNA-splicing ligase): involved in, IDA PMID:21224389; IEA
- casE (pre-CRISPR RNA endonuclease): acts upstream of or within, IMP PMID:18703739
- rne (ribonuclease E): involved in, NAS PMID:29136196; IEA
- pnp (polynucleotide phosphorylase): involved in, NAS PMID:29136196; IEA
- eno (enolase): involved in, NAS PMID:29136196

Genes annotated directly: involved in, IEA (20):
cca, pcnB, rlmB, rlmC, rlmD, rluA, rng, rnt, rsmF, rtcA, trmA, trmH, trmJ, trmL, truA, truB, truC, truD, yfiF, yjtD

Complexes and other annotated entities (1):
- RNA degradosome: involved in, NAS PMID:29136196

Further genes annotated to more specific terms (96):
- yqgF (ribonuclease H-like domain-containing nuclease)
- tsaE (N(6)-L-threonylcarbamoyladenine synthase, TsaE subunit)
- tusC (sulfurtransferase complex subunit TusC)
- rlmE (23S rRNA 2'-O-ribose U2552 methyltransferase)
- rlmA (23S rRNA m(1)G745 methyltransferase)
- gluQ (glutamyl-Q tRNA(Asp) synthetase)
- rimO (ribosomal protein S12 methylthiotransferase RimO)
- dusC (tRNA-dihydrouridine(16) synthase)
- rlmL (fused 23S rRNA m(2)G2445 methyltransferase and 23S rRNA m(7)G2069 methyltransferase)
- trmB (tRNA m(7)G46 methyltransferase)
- ttcA (tRNA cytosine(32) 2-sulfurtransferase TtcA)
- trhP (tRNA wobble base hydroxylation protein TrhP)
- folE (GTP cyclohydrolase 1)
- tsaB (N(6)-L-threonylcarbamoyladenine synthase, TsaB subunit)
- rlmJ (23S rRNA m(6)A2030 methyltransferase)
- rsmC (16S rRNA m(2)G1207 methyltransferase)
- selA (selenocysteine synthase)
- ykfA (putative GTP-binding protein YkfA)
- queC (7-cyano-7-deazaguanine synthase)
- rnm (RNase AM)
- rluC (23S rRNA pseudouridine(955/2504/2580) synthase)
- rimJ (ribosomal-protein-S5-alanine N-acetyltransferase)
- queF (7-cyano-7-deazaguanine reductase)
- rsmB (16S rRNA m(5)C967 methyltransferase)
- rbfA (30S ribosome binding factor)
- rlmM (23S rRNA 2'-O-ribose C2498 methyltransferase)
- rnr (RNase R)
- mnmG (5-carboxymethylaminomethyluridine-tRNA synthase subunit MnmG)
- lysU (lysyl-tRNA synthetase)
- yfiC (tRNA m(6)A37 methyltransferase)
- rluE (23S rRNA pseudouridine(2457) synthase)
- mnmE (5-carboxymethylaminomethyluridine-tRNA synthase GTPase subunit)
- rlmG (23S rRNA m(2)G1835 methyltransferase)
- hfq (RNA-binding protein Hfq)
- trhO (tRNA U34 hydroxylase TrhO)
- rsmH (16S rRNA m(4)C1402 methyltransferase)
- rlmN (23S rRNA m(2)A2503 methyltransferase/tRNA m(2)A37 methyltransferase)
- trmO (tRNA m(6)t(6)A37 methyltransferase)
- tapT (tRNA 3-amino-3-carboxypropyltransferase)
- yhbY (ribosome assembly factor YhbY)
- ygfZ (folate-binding protein YgfZ)
- rph (truncated RNase PH)
- rsmJ (16S rRNA m(2)G1516 methyltransferase)
- cmoB (tRNA U34 carboxymethyltransferase)
- tusB (sulfurtransferase complex subunit TusB)
- rnd (RNase D)
- rimM (ribosome maturation factor RimM)
- rsmD (16S rRNA m(2)G966 methyltransferase)
- rluB (23S rRNA pseudouridine(2605) synthase)
- queG (epoxyqueuosine reductase)
- tilS (tRNA(Ile)-lysidine synthetase)
- miaA (tRNA dimethylallyltransferase)
- rsmA (16S rRNA (A(1518)/A(1519))-N(6)-dimethyltransferase)
- rlmF (23S rRNA m(6)A1618 methyltransferase)
- mnmC (fused tRNA 5-aminomethyl-2-thiouridylate methyltransferase and tRNA 5-aminomethyl-2-thiouridylate synthase)
- cmoA (carboxy-S-adenosyl-L-methionine synthase)
- ybeY (endoribonuclease YbeY)
- yfjP (putative GTP-binding protein YfjP)
- tusE (sulfur transfer protein TusE)
- rlmH (23S rRNA m(3)psi1915 methyltransferase)
- fmt (10-formyltetrahydrofolate:L-methionyl-tRNA(fMet) N-formyltransferase)
- iscS (cysteine desulfurase IscS)
- tgt (tRNA-guanine transglycosylase)
- tadA (tRNA adenosine(34) deaminase)
- rsmG (16S rRNA m(7)G527 methyltransferase)
- rlhA (23S rRNA 5-hydroxycytidine C2501 synthase)
- mnmA (tRNA-specific 2-thiouridylase)
- rluD (23S rRNA pseudouridine(1911/1915/1917) synthase)
- tusD (sulfurtransferase complex subunit TusD)
- selD (selenide, water dikinase)
- rsmI (16S rRNA 2'-O-ribose C1402 methyltransferase)
- rsuA (16S rRNA pseudouridine(516) synthase)
- RdsA
- trmD (tRNA m(1)G37 methyltransferase)
- csdE (sulfur acceptor protein CsdE)
- yfhL (putative 4Fe-4S cluster-containing protein YfhL)
- cmoM (tRNA cmo(5)U34 methyltransferase)
- selU (tRNA 2-selenouridine synthase)
- tsaD (N(6)-L-threonylcarbamoyladenine synthase, TsaD subunit)
- dusB (tRNA-dihydrouridine synthase B)
- miaB (isopentenyl-adenosine A37 tRNA methylthiolase)
- queD (6-carboxy-5,6,7,8-tetrahydropterin synthase)
- tsaC (L-threonylcarbamoyladenylate synthase)
- kptA (RNA 2'-phosphotransferase)
- rlmI (23S rRNA m(5)C1962 methyltransferase)
- rbn (ribonuclease BN)
- tmcA (tRNA(Met) cytidine acetyltransferase)
- dusA (tRNA-dihydrouridine synthase A)
- rpsL (30S ribosomal subunit protein S12)
- tcdA (tRNA threonylcarbamoyladenosine dehydratase)
- rluF (23S rRNA pseudouridine(2604) and tRNA(Tyr) pseudouridine(35) synthase)
- thiI (tRNA uridine 4-sulfurtransferase)
- queE (putative 7-carboxy-7-deazaguanine synthase QueE)
- tusA (sulfur transfer protein TusA)
- rsmE (16S rRNA m(3)U1498 methyltransferase)
- queA (tRNA preQ1(34) S-adenosylmethionine ribosyltransferase-isomerase)

GO term: RNA processing
Any process involved in the conversion of one or more primary RNA transcripts into one or more mature RNA molecules.
Identifier: GO:0006396
Parent terms: is a primary metabolic process; part of gene expression; part of RNA biosynthetic process
Child terms with annotated genes: RNA 5'-end processing (5); rRNA processing (46); mRNA processing (3); tRNA processing (76); RNA splicing (2); RNA 3'-end processing (7); regulatory ncRNA processing (1)
